Organism: Mus musculus
Source: Alliance of Genome Resources disease annotations
Evidence codes: IEA electronic annotation

Associated genes (2):
- Fcgr2b (Fc receptor, IgG, low affinity IIb): implicated via orthology, IEA based on FCGR2A (Hsa)
- Fcgr3 (Fc receptor, IgG, low affinity III): implicated via orthology, IEA based on FCGR2A (Hsa)

Disease: haemophilus meningitis
A bacterial meningitis that has material basis in Haemophilus influenzae infection.
Identifier: DOID:0080179
Synonyms: Haemophilus influenzae meningitis; Haemophilus influenzae meningitis type B; Haemophilus parainfluenzae Meningitis; Hemophilus influenzae Meningitis Type B; Hemophilus Meningitis; HiB Meninigitis
Parent terms: is a Haemophilus Infections; is a bacterial meningitis
